Heat shock protein 90 beta (HSP90B)
Therapeutic Target Database, clinical trial target

Gene: HSP90AB1
Synonyms: Heat shock 84 kDa; HSP84; HSP 84
Class: Heat shock protein
Function: Molecular chaperone that promotes the maturation, structural maintenance and proper regulation of specific target proteins involved for instance in cell cycle control and signal transduction. Undergoes a functional cycle that is linked to its ATPase activity. This cycle probably induces conformational changes in the client proteins, thereby causing their activation. Interacts dynamically with various co-chaperones that modulate its substrate recognition, ATPase cycle and chaperone function (PubMed:16478993, PubMed:19696785). Engages with a range of client protein classes via its interaction with various co-chaperone proteins or complexes, that act as adapters, simultaneously able to interact with the specific client and the central chaperone itself. Recruitment of ATP and co-chaperone followed by client protein forms a functional chaperone. After the completion of the chaperoning process, properly folded client protein and co-chaperone leave HSP90 in an ADP-bound partially open conformation and finally, ADP is released from HSP90 which acquires an open conformation for the next cycle (PubMed:27295069, PubMed:26991466). Apart from its chaperone activity, it also plays a role in the regulation of the transcription machinery. HSP90 and its co-chaperones modulate transcription at least at three different levels. In the first place, they alter the steady-state levels of certain transcription factors in response to various physiological cues. Second, they modulate the activity of certain epigenetic modifiers, such as histone deacetylases or DNA methyl transferases, and thereby respond to the change in the environment. Third, they participate in the eviction of histones from the promoter region of certain genes and thereby turn on gene expression (PubMed:25973397). Antagonizes STUB1-mediated inhibition of TGF-beta signaling via inhibition of STUB1-mediated SMAD3 ubiquitination and degradation (PubMed:24613385). Promotes cell differentiation by chaperoning BIRC2 and thereby protecting from auto-ubiquitination and degradation by the proteasomal machinery (PubMed:18239673). Main chaperone that is involved in the phosphorylation/activation of the STAT1 by chaperoning both JAK2 and PRKCE under heat shock and in turn, activates its own transcription (PubMed:20353823).

Drugs by highest clinical status
Phase 1/2: SNX-5422 (inhibitor)
Phase 1: PU-H71 (inhibitor); TAS-116 (inhibitor)
